Lch cells, Blood
Homo sapiens, singleCellBase

Papers: Epigenomics and Single-Cell SequencingDefne a Developmental Hierarchy inLangerhans Cell Histiocytosis
Tissue: Blood

Markers, PMID 31345789 (2):
CD1A, CD207
